Organism: Mus musculus
Source: Mouse Genome Informatics, Mammalian Phenotype annotations of single-gene genotypes

Genes whose perturbation gives this phenotype (8):
- Phf21b (PHD finger protein 21B): Phf21b<em1Mlwg>/Phf21b<em1Mlwg> PMID:35866480
- Shank3 (SH3 and multiple ankyrin repeat domains 3): Shank3<tm2Gfng>/Shank3<tm2Gfng> PMID:30610205
- Smc3 (structural maintenance of chromosomes 3): Smc3<tm1.2Toshi>/Smc3<+> PMID:28408410
- Nexmif (neurite extension and migration factor): Nexmif<tm1(KOMP)Wtsi>/Y PMID:31704787
- Myt1l (myelin transcription factor 1-like): Myt1l<em1Jdd>/Myt1l<+> PMID:34614421
- Vrk2 (vaccinia related kinase 2): Vrk2<em9Gpt>/Vrk2<em9Gpt> PMID:37452335
- Frmd5 (FERM domain containing 5): Frmd5<em#Yuw>/Frmd5<em#Yuw> PMID:38228891
- Ftsj1 (FtsJ RNA 2'-O-methyltransferase 1): Ftsj1<tm1Tomik>/Y PMID:33771871

Phenotype: abnormal dendritic thin spine morphology
any structural anomaly of the dendritic spines that have a long, thin neck and a small bulbous head
Identifier: MP:0020514
Parent terms: is a abnormal dendritic spine morphology
